Organism: Sus scrofa
Source: Gene Ontology annotations
Aspect: biological process
Evidence codes: IEA electronic annotation; ISS sequence or structural similarity

Genes annotated directly (1):
- CHGA (chromogranin A): involved in, IEA; ISS

GO term: positive regulation of dense core granule biogenesis
Any process that activates or increases the frequency, rate or extent of dense core granule biogenesis.
Identifier: GO:2000707
Parent terms: is a positive regulation of cellular component biogenesis; is a regulation of dense core granule biogenesis
Regulates: positively regulates dense core granule biogenesis
